beta-galactosidase activity (GO:0004565)
Mus musculus, miEAA, GO Annotations indirect mature

microRNAs (1):
- mmu-miR-26a-5p
